mesothoracic tarsal bristle longitudinal row 5.5
Drosophila melanogaster, FlyBase phenotype annotations (phenotypic class, or the anatomical structure affected)

Longitudinal bractless bristle row of the adult tarsi of the mesothoracic leg. It is anterior to row 5, in an anterodorsal position.

Identifier: FBbt:00004402
Parent terms: is a mesothoracic tarsal bristle longitudinal row

Genes whose perturbation gives this phenotype (4):
- hh (hedgehog): hh<bar3> PMID:8482414
- sc (scute): sc<L8> PMID:28305529
- wg (wingless): wg<1> PMID:8482414
- ptc (patched): ptc<G20> PMID:8482414
